Gene set: atg4a
Species: Homo sapiens
Database: Harmonizome dataset GeneRIF Biological Term Annotations
Description: autophagy related 4A, cysteine peptidase. Autophagy is the process by which endogenous proteins and damaged organelles are destroyed intracellularly. Autophagy is postulated to be essential for cell homeostasis and cell remodeling during differentiation, metamorphosis, non-apoptotic cell death, and aging. Reduced levels of autophagy have been described in some malignant tumors, and a role for autophagy in controlling the unregulated cell growth linked to cancer has been proposed. This gene encodes a member of the autophagin protein family. The encoded protein is also designated as a member of the C-54 family of cysteine proteases. Transcript variants that encode distinct isoforms have been identified. [provided by RefSeq, Jul 2008] (NCBI Entrez Gene Database, 115201)
Set type: biological term
Association: gene-biological term associations from literature-supported statements describing functions of genes
Measurement: association by literature curation

Genes (4):
- ATG4A (autophagy related 4A cysteine peptidase)
- ATG4B (autophagy related 4B cysteine peptidase)
- GABARAPL2 (GABA type A receptor associated protein like 2)
- H2BC15 (H2B clustered histone 15)
